# pseudopodium retraction

Organism: Rattus norvegicus
Source: Gene Ontology annotations
Aspect: biological process
Evidence codes: ISO sequence orthology

The myosin-based contraction and retraction of a pseudopodium.

Genes annotated directly (1):
- Septin7 (septin 7): acts upstream of or within, ISO

Identifier: GO:0031270
Parent terms: is a cellular component disassembly; is a pseudopodium organization
